GO term: MWP complex
Species: Schizosaccharomyces pombe
Database: Gene Ontology annotations
Description: A protein ternary complex that anchors microtubule minus ends to mitotic spindle pole bodies. The founding complex contains a microtubule anchoring protein (Msd1 in fission yeast), A WD-repeat Wdr8 family protein and and a minus end-directed kinesin.
Identifier: GO:1990811
Synonyms: Msd1-Wdr8-Pkl1 complex
Parent terms: is a protein-containing complex
Aspect: cellular component
Evidence codes: IBA biological aspect of ancestor; IDA direct assay; IPI physical interaction

Genes annotated directly (3):
- msd1 (microtubule-anchoring factor Msd1): part of, IDA PMID:25987607; IPI PMID:25987607
- wdr8 (WD repeat-containing protein): part of, IDA PMID:25987607; IPI PMID:25987607; IBA
- pkl1 (kinesin-14 family minus-end directed microtubule motor Pkl1): part of, IDA PMID:25987607; IPI PMID:25987607
